L-histidine transport (GO:1902024)
Homo sapiens, miEAA, GO Annotations indirect mature

microRNAs (271):
hsa-miR-4796-3p, hsa-miR-493-3p, hsa-miR-5693, hsa-miR-6165, hsa-miR-1224-3p, hsa-miR-3154, hsa-miR-4267, hsa-miR-3180, hsa-miR-548ag, hsa-miR-6509-3p, hsa-miR-3689c, hsa-miR-122-5p, hsa-miR-6130, hsa-miR-412-3p, hsa-miR-4709-5p, hsa-miR-6133, hsa-miR-1273h-5p, hsa-miR-504-3p, hsa-miR-22-3p, hsa-miR-6512-3p, hsa-miR-383-3p, hsa-miR-3929, hsa-miR-4285, hsa-miR-6816-5p, hsa-miR-185-3p,
hsa-miR-6820-5p, hsa-miR-548c-3p, hsa-miR-8059, hsa-miR-6757-5p, hsa-miR-4271, hsa-miR-626, hsa-miR-4441, hsa-miR-30e-5p, hsa-miR-3180-3p, hsa-miR-6127, hsa-miR-195-5p, hsa-miR-5584-5p, hsa-miR-7160-3p, hsa-miR-30b-5p, hsa-miR-6785-5p, hsa-miR-6724-5p, hsa-miR-4722-5p, hsa-miR-3937, hsa-miR-6780b-5p, hsa-miR-604, hsa-miR-194-3p, hsa-miR-5000-3p, hsa-miR-708-5p, hsa-miR-6829-5p, hsa-miR-1295a,
hsa-miR-6720-5p, hsa-miR-485-5p, hsa-miR-7111-5p, hsa-miR-5703, hsa-miR-181a-2-3p, hsa-miR-4515, hsa-miR-1255b-5p, hsa-miR-6860, hsa-miR-4311, hsa-miR-4650-5p, hsa-miR-296-5p, hsa-miR-15b-5p, hsa-miR-658, hsa-miR-6891-5p, hsa-miR-548s, hsa-miR-4690-5p, hsa-miR-4747-5p, hsa-miR-6851-5p, hsa-miR-26b-5p, hsa-miR-4779, hsa-miR-92b-5p, hsa-miR-3139, hsa-miR-4531, hsa-miR-4663, hsa-miR-6854-5p,
hsa-miR-6791-3p, hsa-miR-449b-3p, hsa-miR-6823-5p, hsa-miR-4728-5p, hsa-miR-3065-3p, hsa-miR-6779-5p, hsa-miR-1249-5p, hsa-miR-6882-3p, hsa-miR-30c-5p, hsa-miR-7847-3p, hsa-miR-6760-5p, hsa-miR-6781-5p, hsa-miR-6844, hsa-miR-631, hsa-miR-6762-3p, hsa-miR-548ba, hsa-miR-5698, hsa-miR-6721-5p, hsa-miR-6773-5p, hsa-miR-4706, hsa-miR-4704-3p, hsa-miR-6828-5p, hsa-miR-140-3p, hsa-miR-6734-5p, hsa-miR-6821-5p,
hsa-miR-3612, hsa-miR-7160-5p, hsa-miR-542-3p, hsa-miR-8085, hsa-miR-5195-5p, hsa-miR-6754-5p, hsa-miR-5008-5p, hsa-miR-4711-5p, hsa-miR-10a-5p, hsa-miR-6731-5p, hsa-miR-3179, hsa-miR-205-3p, hsa-miR-29b-2-5p, hsa-miR-3187-5p, hsa-miR-3664-3p, hsa-miR-3199, hsa-miR-6834-5p, hsa-miR-3133, hsa-miR-4723-5p, hsa-miR-3187-3p, hsa-miR-7155-3p, hsa-miR-33a-5p, hsa-miR-6890-3p, hsa-miR-4488, hsa-miR-3689b-3p,
hsa-miR-873-5p, hsa-miR-588, hsa-miR-6883-5p, hsa-miR-4510, hsa-miR-1908-5p, hsa-miR-4691-3p, hsa-miR-1227-5p, hsa-miR-4734, hsa-miR-30d-5p, hsa-miR-4481, hsa-miR-5186, hsa-miR-647, hsa-miR-4435, hsa-miR-8052, hsa-miR-1226-5p, hsa-miR-219b-5p, hsa-miR-2115-3p, hsa-miR-4781-5p, hsa-miR-214-3p, hsa-miR-6829-3p, hsa-miR-6853-5p, hsa-miR-6876-5p, hsa-miR-338-3p, hsa-miR-4471, hsa-miR-7-5p,
hsa-miR-6778-3p, hsa-miR-5189-5p, hsa-miR-30b-3p, hsa-miR-769-5p, hsa-miR-6787-5p, hsa-miR-765, hsa-miR-6794-5p, hsa-miR-28-5p, hsa-miR-586, hsa-miR-3155a, hsa-miR-4302, hsa-miR-532-3p, hsa-miR-6799-5p, hsa-miR-4270, hsa-miR-6884-5p, hsa-miR-149-3p, hsa-miR-665, hsa-miR-6085, hsa-miR-6813-5p, hsa-miR-3689a-3p, hsa-miR-4516, hsa-miR-24-2-5p, hsa-miR-3173-3p, hsa-miR-570-5p, hsa-miR-5196-5p,
hsa-miR-3202, hsa-miR-6780a-5p, hsa-miR-6129, hsa-miR-296-3p, hsa-miR-7977, hsa-miR-4797-5p, hsa-miR-193a-3p, hsa-miR-4701-5p, hsa-miR-16-5p, hsa-miR-3136-3p, hsa-miR-6877-5p, hsa-miR-3148, hsa-miR-3189-3p, hsa-miR-1539, hsa-miR-513b-3p, hsa-miR-4475, hsa-miR-1292-5p, hsa-miR-761, hsa-miR-184, hsa-miR-598-3p, hsa-miR-7851-3p, hsa-miR-6786-3p, hsa-miR-7515, hsa-miR-6875-5p, hsa-miR-6515-5p,
hsa-miR-7106-5p, hsa-miR-126-3p, hsa-miR-625-5p, hsa-miR-4755-3p, hsa-miR-186-5p, hsa-miR-1237-5p, hsa-miR-6499-3p, hsa-miR-663a, hsa-miR-612, hsa-miR-8068, hsa-miR-6755-5p, hsa-miR-5197-3p, hsa-miR-6889-5p, hsa-miR-24-1-5p, hsa-miR-1260a, hsa-miR-3155b, hsa-miR-3619-5p, hsa-miR-3911, hsa-miR-4700-3p, hsa-miR-9500, hsa-miR-3135a, hsa-miR-6728-5p, hsa-miR-4716-3p, hsa-miR-223-3p, hsa-miR-671-5p,
hsa-miR-650, hsa-miR-4434, hsa-miR-4436a, hsa-miR-3611, hsa-miR-1285-3p, hsa-miR-4668-5p, hsa-miR-4749-5p, hsa-miR-33b-5p, hsa-miR-548ai, hsa-miR-1264, hsa-miR-92a-3p, hsa-miR-4530, hsa-miR-4725-3p, hsa-miR-5700, hsa-miR-6797-5p, hsa-miR-619-5p, hsa-miR-574-5p, hsa-miR-4478, hsa-miR-5187-5p, hsa-miR-484, hsa-miR-3661, hsa-miR-1260b, hsa-miR-15a-5p, hsa-miR-551b-5p, hsa-miR-3192-5p,
hsa-miR-3126-5p, hsa-miR-30a-5p, hsa-miR-3689d, hsa-miR-6846-3p, hsa-miR-6777-5p, hsa-miR-3934-3p, hsa-miR-4443, hsa-miR-4260, hsa-miR-132-5p, hsa-miR-6870-5p, hsa-miR-4697-3p, hsa-miR-3196, hsa-miR-1255a, hsa-miR-6825-5p, hsa-miR-193b-3p, hsa-miR-4745-5p, hsa-miR-6506-5p, hsa-miR-4264, hsa-miR-4476, hsa-miR-4697-5p, hsa-miR-6836-3p
